microRNA set: IGDCC4
Species: Homo sapiens
Database: miEAA, NPInter precursor

microRNAs (1):
- hsa-mir-29c
